# ztf-3 (C2H2-type domain-containing protein)

Organism: Caenorhabditis elegans
Source: GTRD 18.06
Method: at least one ChIP-seq meta-cluster of the factor in the promoter, -1000 to +100 bp from the transcription start site

Bound genes (18):
drr-2, F16A11.7, F44E5.4, F44E5.5, K01G5.10, K02F3.13, K07D4.2, K11H12.12, K11H12.13, K11H12.8, pck-2, pro-1, rpl-15, set-16, spat-3, T13H2.7, T13H2.9, tasp-1
